Regulon: RVE1 binding targets (part 1 of 3)
Species: Arabidopsis thaliana
Database: Plant Cistrome DAP-seq (O'Malley et al. 2016)
Family: MYBrelated
Product: Homeodomain-like superfamily protein
GEO sample: GSM1925529
Assay: DAP-seq on native, methylated leaf genomic DNA
Peaks: 26136
Target rule: peak summit from 1,000 bp upstream to 200 bp downstream of the gene start

Genes with a peak near their start (8351):
JAL22, AT5G50310, AT3G03852, AT3G46610, ABCG3, AT4G19390, MYB3R2, BPS1, AT4G29930, AT4G11745, MEE13, AT4G33980, AT3G58050, AT5G48560, RLP25, iqd15, AT3G29034, YUC6, AT1G04670, AT1G22930, TCP4, AT3G13010, AT5G38600, CYCT1;3, emb2170,
AT4G24200, AT1G06470, WRKY24, AT3G11780, AT4G18000, AT1G52155, MYB119, RTV1, AT5G13950, PFA-DSP4, AT5G55893, AT3G24612, AT1G44810, AT3G12290, LUP5, NLP7, MIR853, AT2G28770, UBP20, AT4G04340, AT2G21110, AT1G25988, AT1G17450, TPS4, AT1G72180,
UMAMIT2, MOT1, PDAT, AT1G55525, AT1G61670, KLCR3, AT2G38150, SAUR36, AT1G62850, AT2G14700, AT5G10080, AT1G26590, AT4G22960, AGP31, AT5G16900, AT3G15690, AT1G75170, AT1G68820, ABAP1, AT1G75150, AT3G26750, AT1G53360, AT4G36430, AT4G31470, CAT1,
ATMIN7, EIR1, SKP2B, AT1G29480, LHCA2, SRF7, AT4G11440, AT5G29560, AT1G12000, ZIFL2, AT3G61920, AT5G07140, AT3G51632, GRP7, TBL15, ARI9, AT1G17940, AT3G51700, AT1G26470, TUB1, AT2G29060, AT1G07680, HAI2, AT1G20060, PHYC,
ARI15, P4H2, AT4G27090, BUD2, AT5G43066, DML3, PIRL3, AT3G05858, AT4G29905, AT2G24360, AT5G56530, KUP9, AT5G16460, LEA3, AT1G18050, AT5G55890, AT5G11830, AT3G13830, NRP1, CRF9, AT3G56320, AGL38, AT5G44575, ML5, AT3G45248,
AT3G13630, XTH28, AT3G61260, AT1G77330, AT3G25805, SMO1-1, NPC5, FRO2, RAB18, CYP71A19, LRP1, TS1, ZIP8, HAP8, AT5G18840, MPK5, CDR1, AT3G30845, AT4G13650, GATL2, AT3G53190, ATL9, AT4G00467, AT4G30390, AT3G23360,
ATCAD4, CRF8, HDG8, FLS1, AT2G17280, CCB3, INT4, AT5G56369, AT5G28820, CLL2, TRN1, ABCB19, AT5G23950, LOG4, PP2-A5, AT2G46690, AT3G59210, AT1G29100, AT3G59350, ARV2, AT1G52315, ACHT5, MIR157c, AT5G33399, PHT2;1,
AT2G39855, AT3G49890, AT5G54760, AT3G52941, AT5G65300, AT5G03020, AT4G05260, LIG1, AT2G14440, GGT1, AT4G36245, AT2G21010, AT5G50000, AT4G00290, AT2G24800, SWEET8, CYP81D2, AT1G74360, AT1G72080, AT5G59662, AT2G35580, SPK1, LCR57, IDD2, IDD5,
RBL3, SIP1, DREB2B, AT1G70200, AMT1;4, TGG1, AT1G70770, AT4G12940, CP12-1, AT4G22620, NAKR1, AT4G27930, AT1G44080, AT3G06620, AT1G20240, MAML-4, AT1G08032, AT4G03090, AT1G15800, AT3G13000, EM1, AT4G33930, AT2G03560, AT1G05250, AT2G40110,
AT5G66675, AT2G10608, AT2G45730, AT2G38510, EPF2, NRPD2B, AT2G03180, AT1G13720, AT1G35830, AT1G36310, AT4G22190, AT5G14370, DMT2, ASG3, CYP708A3, SNI1, AT1G68945, AT1G57730, ABCG34, AT3G15250, H2AXA, ARF1, AT2G23142, AT4G28397, PTAC14,
TINY2, NIT4, ALDH2B7, AT3G62950, AT3G52730, AT1G05060, AT2G44770, AT4G28400, MES18, AMT2, AT2G38350, UGT73D1, MGP, AT3G20395, AT3G10540, DMP1, SUVH4, AT4G01000, ACS, AT2G42340, AT1G78450, AT5G20060, AT1G55660, TIC40, AT1G12938,
AT5G03350, AT3G09510, AT3G53740, AT3G54930, KCS8, AT2G19440, AT5G53750, DRS1, ZAP1, AT4G35820, AT3G52230, EXO70H5, MAKR5, AT2G38870, AT5G12300, AT4G12980, CHX27, AT3G19680, AT5G41330, IPT4, AT4G27700, DOF4.5, AT1G28590, TIM44-2, AT1G11940,
AT1G75300, Tudor1, GUS3, AT2G22440, AT2G15020, UBQ13, AT4G13266, TRM26, XTH1, AT2G28580, ARABIDILLO-1, AT1G76590, UXS1, AT5G50423, AT1G19840, AT3G50270, AT2G25150, AT1G76270, AT5G35200, SERK5, HTA12, AT3G55790, AT5G07625, AT3G01360, AT3G25720,
AT2G36325, RCI2B, TUF, AT5G49640, AT1G20691, AT2G26790, AT1G53625, IMPL2, AT1G26320, EIF4B2, AT5G22270, AT3G55580, AT2G27950, CIPK7, APS1, WNK9, AT1G69090, AT5G12236, AT5G05090, AT1G16840, CRF12, AT1G21835, RTFL10, AT5G25490, AT5G06380,
AT4G28890, CID6, AT1G31090, BGLU16, AT4G33660, AT1G59740, RMA3, AT3G17800, AT4G10600, AT4G30670, LRB3, AT1G56520, DGK3, TPS14, AT1G67470, CNGC19, BAM6, ACHT2, BCE2, AT4G27652, AT4G29200, OST1, AT5G43590, AT1G67325, AT1G03022,
AT2G18240, AT3G20362, ACR9, BSK10, AT3G07080, AT2G17305, AT1G71060, ASF1B, AT5G50361, HOS10, AT3G06840, AT1G48100, AT1G72130, scpl18, PLA2-DELTA, AT2G43600, AT5G48310, MPK7, AT1G49210, AT2G19870, AT3G01190, RD21B, scpl44, PHYA, AT3G45760,
AT2G17845, AT4G17085, VIP5, CER1, AT5G35890, CYCB3;1, AT5G52840, ANAC026, AT5G37030, AT3G23530, AT1G28307, BZIP28, AT5G49334, PRR3, AT4G37175, AT5G65380, ZIM, sks5, GH9B5, LCR9, AT4G22230, LCR5, AT2G26730, AT1G24110, SOL1,
AT4G29610, PIN1AT, ARF10, AT1G59535, AGD1, GATA5, AT5G61835, PTR6, AT1G80850, AT2G21560, AT4G10130, AT3G51720, PAB3, AT2G31345, AT2G47440, PSK1, IPP1, TAP38, DEG7, CRT1, AT5G07572, AT3G13880, AT5G53620, AT4G00300, LSM8,
AT1G04320, AT5G54585, AT3G63090, AT1G47410, AT1G33950, AT4G13100, AT1G14470, AT3G46930, AT3G32940, AT3G13130, AT3G62160, AT3G62560, CYP86C1, AT1G64890, TRX3, AT1G02550, SNX1, ILL1, AT5G38380, AT4G23340, AT3G45670, AT1G09230, LBD35, RABG3A, AT1G51090,
AT1G36030, DIR6, AT1G61660, AT5G01020, AT1G55260, AT2G20597, AT2G22510, NIT2, SNL1, AT3G06000, AT3G54925, AT2G33510, SUVH9, ATG8G, AT5G46890, THO7, ALC, CYP705A25, HDG3, RVE1, XTH30, AT3G55190, AT5G58530, AT3G07730, TRM4,
AT2G15440, AT3G24240, MTO2, AT5G55060, AT3G47543, AT5G40810, AT5G01290, AT4G25790, AT4G26255, AT4G31620, AT5G10750, ATPMEPCRC, CPK16, UGE2, AT5G32619, AT1G60680, AT3G49610, TLP-3, PRR5, AT5G25950, AT5G37160, AT5G63490, AT4G20220, AT1G55207, SIGC,
HMGB3, AT1G60820, AT5G05657, AT3G30778, AT5G39230, AT1G24220, AT5G55508, AT5G14920, AT3G51400, PDF2, EMB2743, WRKY55, AT3G01328, AT5G63340, sks7, AT2G46493, AT1G22010, AT4G15740, AT1G24300, AT2G42660, AT5G24318, PBS2, AT3G14920, AT4G10815, ECA4,
ERD15, AT5G20120, AT4G32640, IOS1, AT4G26030, CYP702A1, AT4G15610, AT1G31950, AT3G23770, AT5G50500, AT3G53990, AT3G43520, COL9, ROPGEF6, AT4G28790, LYM2, AT5G25850, VAP27-2, PLP3b, AT5G65220, AT4G12670, AT4G10890, NAC2, AT1G14010, EXLA1,
AT3G58730, SP1L5, AT5G49380, AT1G60580, PUM23, MYB17, PUP2, AT5G03110, emb1379, AT2G36090, KNAT7, AT1G43000, LCR69, J3, SMAP2, AT1G18820, ERD7, AT2G29628, AT5G26731, COL5, AT2G02690, ABF2, ARF11, MTM1, SYNC1,
AT1G74830, PSD3, LAC12, AT4G20362, AT4G19160, AT1G67660, CIPK3, IAA16, AT5G57890, AT3G04490, AXR3, RIBA2, AT5G61590, PP2AA3, SIP1A, AT3G61170, EARLI1, AT1G60010, AT3G08870, MLP28, RIC4, AT4G26370, AT1G30740, AT1G58070, CDS1,
AT4G24110, AT4G23490, AT3G13061, AMR1, emb2410, AT3G27240, AT3G46390, AT3G01230, LSH2, AT1G51805, AT5G04885, AT5G52020, AT4G37685, VEP1, AT5G22670, SDIR1, AT1G70650, AT5G45580, AT1G29785, RVE2, LCR7, AT5G41850, AT2G27900, GLR2, AT1G61080,
FHY3, UPS2, RALFL13, AT3G45480, AT1G16950, FAD2, AT1G30760, CNX7, GolS10, AT4G22470, AT2G44290, HSP91, GATL7, AT3G04540, PYL10, AT1G47810, AT5G39010, AT5G64640, AT4G05150, AT3G49630, MPK6, CYP705A12, AT1G11915, AT1G78730, AT5G14105,
TAAC, AT5G63230, AT5G57080, TAR1, AR781, AT2G24340, STZ, AT1G80880, PTR5, OFP17, AT1G62970, AT1G10350, AT1G63522, AT2G35605, E1 ALPHA, AT5G59760, AT2G16190, AT5G26330, LAX1, AT1G63660, AT2G22160, AT5G07670, AT3G61680, AT5G50345, KAN3,
AT2G26360, AT2G24670, AT4G12410, AT1G28100, AT3G08520, PPI2, SPL4, AT2G28720, WRKY25, AT1G50040, AT3G07840, AT3G07660, AT3G57030, AT2G13363, AT3G12915, AT3G56880, AT1G49180, AT5G52882, CcdA, PnsL4, AT3G49305, ACI1, CRF3, WUS, TPPG,
AT4G16770, G6PD5, AT1G26460, PCFS4, BGLU44, AT5G52810, SMO2-1, AT2G25190, AT2G37950, AT5G61610, AT1G09200, AT3G52790, AT3G16010, AT1G05410, AT3G48208, SIP2, cdc2cAt, MYB64, AT3G22142, GRH1, GLR2.3, AT5G01230, PAN, AT4G24025, AT2G22400,
LOX2, AT4G09170, AT2G37435, AT2G43871, Hop1, AO4, PMT5, TXND9, AT1G09195, AT2G42485, UMAMIT35, AT2G20463, AT2G04440, RABA6a, ARL1, AT5G12050, AT1G79620, AT2G42690, FTSZ2-2, FLA20, ERD1, AT4G33666, ATTRX4, GA2OX7, D6PK,
AT5G43401, AT4G34412, AT4G18422, AT2G38710, CMT3, AT2G34330, AGL20, AT5G42370, AT4G19580, AT3G01311, AT2G39790, DHS1, AT3G01750, AT5G15120, AT1G50470, CYP735A1, AT3G50580, UMAMIT6, FAH2, AT5G46010, AT4G37530, Hsp70-2, AT2G22960, AT5G01140, LAC14,
AT1G73200, HVA22G, CBF4, AT1G53163, AT5G44760, MYB27, PFK1, ARO4, DWF1, ABCA11, AT3G54060, AT1G16960, AT3G59500, AT3G61500, AT5G39330, AT2G34990, HCC1, TPS3, REV, LBD23, AT3G12830, BGLU15, AT4G28775, AT4G17612, PEI1,
PTAC13, SCRL18, AT3G13820, RLP34, AT1G65000, AT3G09110, AT1G15125, ACT2, AT1G07970, LHY, AT1G66290, BIR1, AT3G27360, AT5G61710, AT4G01455, MEK1, AT1G46840, AT1G11770, AT1G33600, CBL9, AT1G53450, MKP2, AtATG18a, AT5G26670, AT5G50060,
GER3, PPC1, AT2G30720, AT1G17780, AT1G75510, ALY4, AT4G17370, AT5G18420, AT2G37700, AT5G59130, GATA27, AT2G04090, AT4G12930, JAG, AT3G44210, CYP710A4, CER3, AT5G47330, CBL2, DAN1, AT1G52140, AT2G29430, RR21, AT1G58320, AT1G27040,
GATA9, IQD28, AT4G28920, SCL14, AT4G16105, VTE5, WAKL6, sks16, HSFA8, BRH1, UBC25, PHT4;2, AT2G43200, AT3G42390, CPN60B, AT1G33940, AT1G19320, GLR1.1, AT2G07760, TPK1, AT3G10185, E13L3, AT5G44410, AT4G26280, AT5G26220,
SHM6, UTR1, MIOX4, AT2G04480, AT3G03570, MYB66, AT3G52260, AT1G48912, AT2G21810, AT1G04660, AT1G22140, AT4G24780, AT4G12850, CYP722A1, AT3G61389, AT5G55660, AT1G44020, WRKY11, AT1G67250, ARI5, POP2, ARI16, MPC, AT4G18220, AT5G59770,
HVA22H, AT1G09794, AT1G02610, AT3G02890, AT2G24735, AT3G44190, AT3G28600, ARD1, SUC2, AT3G58690, AT2G22180, AT3G54802, AT4G30990, AT2G44390, SUS5, AT3G01170, AT3G45242, RTFL8, AT4G37170, GGH2, BBX12, AT1G44180, JAZ8, BRXL1, AT3G01880,
AT5G44585, NAPRT1, AT3G19560, KAI2, AT2G20605, AT5G56060, ATG13, AT1G66930, OEP6, RD22, SIZ1, AT5G01280, MT1C, AT1G26797, AT3G32980, AT5G23027, PLT2, TET3, AT4G29735, LHCB2.3, AT5G40410, AT4G10480, UGT80B1, nPAP, AT2G45360,
NPC1, TPP, AT5G44290, HOL2, LSP1, AT3G62360, AT4G37860, UMAMIT38, AT1G32600, LCR12, EDA40, AT5G42146, AT3G49070, AT3G26511, AT1G46554, PRXCB, PELPK1, AT1G32700, AT4G17810, AT4G27890, AT5G44730, AT1G75140, AT1G70740, AT5G49152, AT4G03740,
AT4G21660, AT5G56365, PAP3, AT4G23360, GA2OX2, PGL2, AT3G13662, AT1G65210, RPN12b, AT4G27740, AT3G43170, UBP1, AT3G53980, AT3G57500, PREP1, ATHSP22.0, SUVH7, AT1G53210, PCS1, AT2G30820, AT2G21120, AT1G73750, AT2G42470, AT5G26810, COR314-TM2,
MS2, HXK1, AT4G22770, TOC1, AT5G08690, AT4G14820, AT1G13930, AT5G44705, cPT5, CYP71B26, AT1G63530, GBF4, AT2G27260, MMZ1, SEC15B, AT4G13360, GPT, AT2G21130, AGL81, eIF4E3, PRR7, AT5G40316, AT5G38260, AT5G41540, AT2G43420,
AT1G47470, bZIP75, AT2G45500, UVR8, AT5G57345, emb2734, AT2G02610, AT4G33490, AT4G34170, AGL53, AT5G61865, WRKY65, AT4G15775, AT5G16470, YUC10, AT4G34330, AT3G22810, AT4G39050, AT1G02600, CEL3, ABCC15, AT5G53590, AT2G19150, SDH4, CLV3,
AT3G24615, AT1G27480, AT5G52380, AT3G09540, AT3G60318, AT2G03937, AT3G46470, AUG4, SS4, AT5G58800, AT5G07980, NUP1, FRS8, AT5G65166, AT3G01940, PPR40, AT4G37608, SYP41, FLS2, AT4G31875, AT1G06480, CPK2, UBC4, AT5G01750, BBX27,
AT1G74610, AT1G49650, AT3G25715, AT5G62110, MIR395e, AT2G36320, SD1-29, MAPKKK21, AT2G41990, LRX3, GT18, SCPL11, SEC61 BETA, GLR2.7, DHNAT2, SNC1, AT1G71528, AT5G06110, AT2G36920, NUDX14, AT2G46140, AT3G20220, AT3G15720, AT4G23680, AT4G36510,
XBAT35, GAE4, AT1G63720, AT1G14020, AT5G56350, VND1, AT5G05140, AT5G09490, AT2G18320, APA1, AT2G05294, AT3G17150, NRPA2, BGLU47, AT4G10430, AT2G04680, AT4G16470, CRCK2, SEH1H, AT2G05786, AT5G56430, AT1G25422, AT3G27180, AT4G11040, AT4G10220,
NERD, AT1G47389, AT5G64030, SWC2, LCR52, AT1G21420, AT2G34820, LOG2, AT3G50320, HDG4, PHT1;3, AT5G61120, AT4G27620, AT4G15080, AT2G45100, SLOMO, PERK10, WRKY43, ANNAT1, HPR3, AT5G59990, AT5G44470, SUS1, AT5G16610, AT4G36270,
AT5G63990, AT5G03310, AT3G17261, AT3G43240, AT5G66150, AT5G06800, ROPGEF7, CAN, AT1G36940, AT3G04200, CYP71B11, AT1G72570, ATHM2, AT1G61160, AT5G57500, AT5G59830, AT2G43535, AT1G70880, AT5G24070, VIM1, AT5G26160, HDG7, AT1G24160, AT4G18310, AT5G59950,
AT4G29950, AT3G28950, AT1G80970, AT1G69325, ERF2, AT1G70820, AT2G03380, AT4G24973, AT2G04930, AT5G49140, AT1G06890, AT3G21371, TRM17, AT5G36190, SPA2, AT5G22780, AT5G23970, AT1G09010, AT2G01990, AT5G62560, AT4G30370, AT3G47850, AT1G61097, GSH2, UGT74B1,
AT5G60250, VPS20.1, BGAL10, AOC1, CLH2, AT3G61720, LCR44, AT1G62863, LPAT4, DHS, AT1G34640, ABCB23, AT1G12660, AT2G17442, AT1G53050, ACX4, AT3G24750, AT2G45840, PP7, AT5G28615, ATHB54, RIC10, MYB6, BGLU19, OPT3,
AT3G55252, AT1G61890, AT2G24350, AT1G10000, VPS2.1, AT4G10150, AT1G75810, MAN5, AT3G10035, STP2, AT4G13490, AT3G51230, AT2G01818, AT1G06510, AT1G60000, AT2G14247, AT1G16850, APP1, HSP81-3, HB6, UGT84A2, AT3G62350, AT3G45770, AT5G51310, AT2G37520,
AT2G25530, CYP87A2, MBD1, AT3G58795, AT2G45434, PKp3, DI21, AT5G43420, AT4G05091, AT2G43780, AT4G29440, PSB28, ASG1, AT3G60180, AT5G39900, AT5G66370, ELP6, AT3G27210, DAL1, AT1G68670, AT1G44770, GT13, AT1G11220, AT2G37200, AT4G19800,
AT1G68552, AT5G39990, PIFI, AT4G02220, ELF4, AT4G29110, AT1G18610, MIR399f, AT3G10290, AT5G42232, AT1G74440, AT2G21850, AT4G28770, AT2G02570, HAC5, GATA20, AT1G48820, scpl22, AT2G01560, PIF7, AT1G23205, AT2G22720, AT2G10975, MGT5, AT2G13690,
AT2G14860, AT2G13150, P4H5, AT2G13720, CML43, GulLO4, PIA1, AT4G38700, EOL1, CCR1, AT1G65090, HSFA2, AT1G21770, AT4G18450, PPR2, AT5G44572, AT1G15015, AT3G19030, IP5PII, AT3G23540, GAS41, AT2G20400, HEMA1, DWA1, AT2G41980,
AT5G53540, AT4G13968, AT1G76440, AT1G51610, PP2-A3, AT1G12180, COR15B, AT5G06330, SNZ, CZF1, AT1G69587, AT1G64380, AT5G16040, CYTC6A, AT2G35310, AT5G35945, TSA1, MIPS2, SK9, PDLP4, AT3G60980, AT2G28080, AT2G05420, AT2G26800, UBQ10,
FMA, AT3G27320, AT2G21570, RGF9, RAN1, TPR13, CRCK3, AT1G37010, AT1G55805, AT3G29152, AT2G42640, AT2G30460, AT1G20030, AT5G28288, AT1G68935, AT3G48970, AT2G43300, ABCF2, TPS2, AT5G17350, KT5, AT4G20190, ANNAT7, AT1G75210, AT2G11891,
AT3G06150, AT5G40290, MIR869, AT4G23080, FZF, PTL, SHM7, AT3G25270, RLP15, AT1G77930, BAG6, PUX1, HHP5, AT5G47190, SSL2, AT1G45160, AT2G40480, CPK29, AT2G14910, CBSX3, AT5G21125, ADR1-L1, LAC3, CCH, AT3G24510,
SUC1, PUB12, AT3G55470, RSL1, AT1G27640, SFP2, RABA5a, AT3G09320, AT1G75370, AT1G57777, LSU1, AT4G02750, AT1G10745, AT5G25960, AT1G58460, GDU7, AT2G21380, MAPKKK18, AT1G45230, AT5G64395, RBE, MIR395a, AT2G25320, AT1G66210, BIR6,
AT1G60340, LCR48, AT3G45430, AT3G03590, AT1G63220, GPT2, CYP718, ATK2, MLP43, ATCES1, AT5G26630, AT1G21560, AT2G12905, AT4G16670, MEE25, NADP-ME2, PRA1.E, AT5G62330, AT5G10990, AT2G22750, AT2G20142, AT3G05440, KRP2, AT1G31220, AT3G21690,
CYP714A2, GN, TPS10, AT1G30710, AT3G01950, TOM7-2, CYP76C6, CAK4, AT2G44020, AT4G10870, UPL7, SCRM2, AT4G29120, SCRL10, AT4G33830, CRF5, PYL13, AT4G16195, RABG3d, AT1G28070, EDA25, AT4G09150, EXGT-A3, AT4G12825, AT3G20640,
AT5G44590, AT2G22482, RRG, AT4G03410, AT5G42053, AT3G50400, SETH6, CYP78A5, AT1G25472, CB5-E, AT1G30800, AT1G68940, FTSH1, AGL93, UREF, AT5G19710, AT5G63260, GATB, RPAC43, AT5G49000, AT2G26270, AT4G29654, GL3, AT4G21880, MYB117,
AT4G31240, MGT3, PGGT-I, AT2G19582, AT2G03420, AT5G30495, AT5G11560, AT4G13040, AT5G44690, AT1G26420, PDC3, AT5G66180, TBL20, AT5G64110, AT3G09860, AT5G42170, AT3G06390, AT1G05291, AT2G38250, AT1G72390, TIL, AGL6, AT4G11580, ABF1, DOF4.7,
SAR1B, AT5G18490, XBAT34, DAG2, AT1G76190, ML1, AT5G25970, AT1G70120, AT2G25890, AT1G36510, AT1G15940, AT1G53440, AT1G74055, AT4G26060, AT2G47850, AT5G16110, AT5G56200, AT3G14960, SNOR77, AT5G66970, ZF2, RABA6b, AT1G65907, AT1G68490, XERO1,
LNG2, AT5G15050, AT4G08460, TPX2, PFA-DSP2, WOL, AT2G23672, ATI2, AT5G18525, AT5G06450, MYB73, AGT3, AT5G44582, MFP1, ProT3, AT5G39471, AT1G61688, AT5G03995, PYL11, RAN4, AT1G22670, EXO70H3, SWN, AT2G25980, IWS2,
OTP81, MED19A, AT4G13790, NRPD1A, VAL3, GSL8, PLC4, AT1G77700, AT5G66562, AT3G50170, AT3G24640, AT5G22890, AT1G35780, SAF1, AT5G44260, AT4G23050, AT3G11150, AT5G59410, NTF2B, AT5G05113, AT5G46660, AT1G66855, AT1G73570, AT5G43830, AT4G01670,
ABCG20, DIN2, AT2G32415, M10, MT2A, CGLD27, AT1G29790, AT3G51950, AT5G22990, LCR73, AT5G10625, AT5G49690, ATPI4K ALPHA, AT5G40960, SPL10, AT1G56220, AT4G00238, AT5G02680, HTA6, CDC6, AT5G20970, AGL98, ASIL1, CRLK2, GLX2-1,
TPS1, AT1G78760, AT1G48080, NLM1, AT3G61571, TET5, AT1G78170, AT5G48710, GRXC2, AT2G41670, PUM18, AT3G11825, AT3G56930, AT5G45440, AT3G52700, AT1G78260, DL1E, AT5G41100, AT3G02670, AT4G40070, AT4G12740, NAC088, AT4G24340, YAB3, AT2G13895,
AT3G49710, AT1G67190, HSC70-1, TPS5, AT3G44280, ASAT1, AT5G19100, AT1G13609, PUM7, AT4G00870, U4.2, CTEXP, PDIL5-3, PEL3, AT3G07400, AT3G18790, AT4G12370, AT4G25835, AT1G51440, PP2-A11, HYD1, NRPB7, AT1G48770, AT2G03390, AT5G43535,
EIF3B-2, AT5G55507, AT3G06180, TPP2, MYB13, AT3G43670, AT4G22560, AT4G15755, AT5G01880, AT3G51010, AT2G46490, PAP7, AT1G11210, CSY2, AT5G11230, AT3G58030, AOR, AT3G03880, MIR828, PUR4, SCRL15, AT5G18910, FBA6, LGT8, AT5G27890,
AT2G39420, AT1G70985, CLPB2, GID1C, SEC1B, PP2-B12, ZIP10, SCPL34, AT3G08030, AT2G24870, TBL25, AT4G08410, CYP79B2, AT1G06860, AT1G75190, AT5G60760, AT5G35526, AT1G75920, AT2G36780, AT1G27030, AT5G47050, AT3G27120, AT5G46640, AT3G27900, AT1G28730,
ARP8, AT4G14350, GRXS13, AT2G31740, RABG3E, AT4G17505, AT4G33290, PAPS2, AT2G38544, AT4G17486, AT3G28440, AT1G15600, AT3G58370, CNGC3, AT2G27580, AT1G52857, AT3G22710, AT2G19420, HCF164, AT2G01330, AT1G29660, UAH, AT1G77145, AT2G18720, ACR5,
AT5G37795, ALDH11A3, TADA, AT4G11590, AT5G55400, AT3G05193, WOX14, AT3G60440, AT5G21940, AT4G28650, SFGH, AT5G61470, ATK3, AT1G48745, AT2G12900, AT1G52050, AT1G31110, CFM3B, AT4G08780, AT2G24810, AT3G28660, STP4, AT3G29385, GRF13, AT5G15710,
DSPTP1, AT1G74010, AT1G30090, GASA6, CP1, AT3G58250, AT1G67400, GSTU7, PAPP2C, AT4G28840, AT2G27240, AT5G59490, HAT14, TET12, AT3G22260, AT3G25280, AT3G54680, AT2G19260, AT3G56890, AT1G20250, AT3G05940, KNAT6, PTM, CLE12, AT3G61962,
AT5G18037, PFK7, AT1G55690, AT4G08190, BZIP9, RL2, AT1G72890, FUM2, HAT22, AT5G01790, HA1, RLK, AT5G15680, bbx23, AT1G56400, RAB11c, EMB3006, EMB2219, AT3G23170, JMJ14, emb2386, AT5G51880, AT5G63070, AT2G35736, AT2G19660,
NAC097, RCA, AT3G17230, AT4G08874, NUDX27, CPK19, AT3G62060, AT2G17960, TED6, AT5G49410, AT4G22280, EMP1, AT1G77910, AGL82, emb1796, AT5G23180, SSP, AT2G26600, CRA1, MYB84, AT4G04775, PUB15, LCR76, AT5G47550, AT1G50620,
AMSH1, MEKK3, HBP5, RIN2, AT1G75770, TFIIB, AT2G05790, ASY1, AT3G12620, AT3G01850, AT2G34140, AT3G30390, AT5G67290, XTH29, AT3G46920, ATX1, AT5G48500, AT1G10780, PIL2, AT3G43430, AT5G04170, AT4G17280, AT4G11930, MTO3, AT3G16710,
ZCF125, sks18, AT4G12100, AT2G11570, AT1G56418, AT3G27800, ARAC5, ABCG11, PRP40A, AT4G16920, RAC2, AT4G12900, BIM1, AIF1, AT4G12334, AT4G20880, AT1G23750, AT3G25400, AT3G43930, AT1G75670, AT5G14602, AT3G20030, AT1G04360, AT1G62480, AT4G21640,
EMB3111, AT2G42980, NAT7, AT3G06778, CORI3, AT5G05450, SAUL1, AT5G39910, AT3G25240, RALFL15, GRP14, GA1, UGT74D1, AT3G22160, PER4, AT2G30190, MES16, UBC20, AT5G09270, AT4G28160, AGL62, AT2G15770, AT3G05470, STP9, JAZ10,
CDS5, SOB5, VATG3, AT1G44130, AT4G30690, MIR395b, AT4G36820, NAC049, ANK1, UBC34, TO1, SCRL5, RAV2, NUB1, AT1G72270, GAMMA-TIP, AT2G07110, ENT1, CID9, FH3, SGT1B, AT4G31100, AT2G12646, AT4G17780, MDP40,
AT5G65925, AT1G15130, AT3G56260, AT4G33180, AT5G03970, AT1G68260, HSF A4A, AT1G42710, AT1G66320, ANX2, MEE18, AT4G39270, AT4G31200, PSL4, AT2G29995, AT1G73760, AT4G22060, AT2G20360, SBH1, EXLB1, Hsp81.4, MIR396a, AT5G60945, AT3G12320, JAL34,
AT5G42235, AT1G62350, AT5G35120, AT5G11000, AT1G31850, AT3G18840, RGL3, AT5G49860, PSK4, ERF104, MYB54, ROPGEF14, STP6, EXPA6, STY1, PSRP3/1, AT1G79640, AT1G73770, AT1G36732, AT1G51910, SEOR1, CYP706A6, HMGB2, ABCE1, OFP15,
AT2G41840, AT1G32360, RH1, SEX1, SAMC1, ROT3, AT5G43560, AT5G08510, AT1G17540, EXL7, SDHAF2, AT3G15358, AT3G25640, BSK8, KEA1, AT3G46600, AT3G07522, PHYE, AT1G10090, AT2G44530, AT5G11310, AT3G05610, AT2G42480, PDLP3, CYP72A14,
HSP1, AT3G13175, AT5G26640, AT5G17720, NRT2.2, AT3G04184, CHX18, ZPR4, AT2G21580, AVA-P4, CKX2, AT3G48490, AT1G31270, AT1G31935, CYP706A3, AT2G46630, AT3G21330, ATMPK8, MIR169m, AT3G57120, AT5G35560, SHP1, CYP93D1, AT2G44370, ABCD1,
AT2G04700, AT2G27930, AT1G18950, RTFL13, DIR5, CYP79A4P, MYC4, AT5G38212, CWLP, AT5G18500, RAP2.2, BLH7, RL1, AT4G14160, AT3G47510, AT5G38750, AT5G45095, AGL66, AT5G57340, FUC95A, RAB1A, LCR72, CYCT1;2, ELF4-L4, AT1G71020,
AT4G26965, AGP7, AT5G18780, AT3G52250, DEL2, AT1G65950, UBC1, AGL61, VRN1, MPK20, UBC31, AT5G58787, AT1G62660, iPGAM1, SQE2, PEL1, NF-YB1, AT2G15560, MLO6, AT2G15610, AT5G14880, AT5G54215, NGA2, AT3G30456, AT2G16385,
AT5G25280, AT3G23270, TOP1ALPHA, AT3G58590, AT3G46400, AT4G39795, AT1G67460, AT5G24210, NF-YA10, AT3G52120, LSH6, AT5G66530, AT1G14430, AT4G00070, BGLU8, AT1G02952, AT1G17970, AT5G39090, SAC8, AT2G32280, AT5G34780, AT3G57750, AT4G16165, RKF1, PME31,
AT1G75388, AT1G75640, AT3G09250, AT4G10695, AT2G23348, AT1G15060, CID3, AT2G37480, MIR396b, SYP121, AT5G66950, NUDT17, AT5G15000, GSA2, AT1G23530, AT1G50880, AT1G54410, AT2G20350, PYD1, AT1G28305, NAC061, AT3G62110, AT2G28150, APS4, iqd2,
AT3G61180, AT1G33320, MAPKKK19, AT4G30040, AT1G21695, PGR3, AT1G74680, AT5G61820, bZIP7, AT2G37230, AT1G04700, AT5G41110, AT1G74770, AT1G15480, RCI3, P1R1, AT4G22740, POL, J8, MAG2, AT2G13542, CAF1, UGT73B1, MUM2, bZIP4,
SYD, AT2G46230, AT1G47786, AGY1, AT1G80510, PEX12, AT2G46550, AT1G78010, AT1G60590, AT2G18220, BGLU6, LCR55, NCED4, CYP71B4, AT3G57160, APR1, EX1, AT4G33730, AT1G44920, AT1G05980, GATA29, AT4G13505, AT3G60328, AT4G08330, GAD5,
AT5G43390, AT3G50940, AT2G40008, AT1G36350, AT5G07620, AT4G32800, AT4G30540, AT4G34780, AT4G33810, COR15A, UNE15, AT1G71460, LCR75, PCK1, AT1G75760, AT1G49570, AT1G02270, SWEET13, RGE1, GRP3S, AAK6, AT4G38520, DOF4.3, LECRKA4.3, GulLO7,
AT1G52510, MIRO1, AT3G26950, AT2G35850, EXT12, TUB9, MYB94, AT3G49440, AT3G48180, AT1G27470, AT4G21970, PNG1, AT2G44430, AT3G11680, AT1G64100, LCR56, AT4G29980, AT5G18920, AT5G20370, AT1G34510, AT4G36470, AT5G10460, AT5G56400, AT5G06020, AT4G39970,
GALT1, AT1G75580, AT1G36925, AT3G58290, BSK11, AT1G63880, MSRB3, AT3G18770, AT2G42990, AT1G67450, AT2G46170, AT5G38340, UGT71C4, AOC2, AT5G63700, iqd33, AT5G22960, AT5G37440, AT4G19110, NIG, GSTU26, AT3G58300, SEC3A, UBQ3, AT4G31110,
AT2G28490, MEE59, AT1G33055, AT3G62710, AT3G44710, IQD22, TCP12, AT5G66568, NIT1, LBD10, AT3G06660, MEE66, CAF2, AT3G62540, AT2G23390, Z-ISO, AT5G46960, VPS46.2, AT5G27980, LHCB2.1, AT1G02760, AT2G27700, KCS21, AT3G15200, ACOS5,
AT5G49130, AT2G43310, AT5G37520, AT5G39920, FIP1, AT3G15260, AT2G05500, MIR169i, AT3G56140, AT5G49600, AT1G69100, UPL4, HVA22C, HSFA6B, AT3G14360, AT5G08450, AT1G58390, AFO, BBX13, AT1G75570, SUP, AT4G15970, AT1G17744, AT3G20920, AT4G33280,
AT5G38100, AT4G08406, IBR10, KIN2, AT3G59660, AT1G10310, AT5G63195, AT4G27100, FAH1, AT1G62450, AT3G11180, AT1G09500, AT2G29220, AT1G53460, SDR2, ARI1, AT1G12080, AT4G34960, AT1G65270, RTFL19, AT3G26560, AT4G38930, AT5G50860, ADSS, AT5G55560,
AT2G42080, GLR1.4, AT2G33830, AT1G10890, AT1G69400, AT2G05540, GB1, VGT1, ARLA1D, AT3G59020, PANK2, NRPD1B, AT3G16070, AT4G39420, AT5G46230, AT3G27809, AT5G15700, AT1G03920, HSL1, VAMP713, AT5G29807, MIR398b, AT5G22520, SLP2, CYB-1,
CYCH;1, AT5G51090, CKX4, AT1G78850, PMT6, AT4G05430, AT4G16141, AT3G27880, AT4G17150, NAC090, AT5G39120, BRG1, PUP1, AT5G16230, ERF53, ADS2, RGF2, GLYR1, AT5G42500, AT1G75335, RLP27, AT5G03660, AT5G61450, AT1G25480, NET2C,
AT5G28300, AT3G22920, AT1G80870, EML3, SPA1, FUS3, MLO9, AT2G03565, AT1G22790, AT3G11630, AT4G36640, AT5G19340, SK10, AT5G04250, AT1G73560, AT1G78830, PES1, DELTA-VPE, AT1G53635, RbcX1, AT5G41660, AT5G42510, INV-E, EDA5, TT5,
AT4G20830, AT2G04115, PBL1, BBX26, ALN, AT5G65600, AT1G68580, AT5G12070, AT4G02910, PHO1, AT1G12805, AT1G80290, AT1G50920, MAKR6, DNF, AT4G10080, AT1G17255, scpl46, AT5G39730, ALPHA-SNAP1, TWN2, AGL44, OFP16, AT3G56080, AT2G22930,
AT2G24950, AT5G64572, MEI1, AT4G22170, AT3G26000, AT5G18450, TIM17-2, AT5G24890, AT3G58676, MAP2B, AT3G61160, PGPS2, AT5G35100, TRB2, AT1G61750, VHA-A2, AT5G39410, BGLU10, AT4G11570, AT4G37950, AT4G34272, CYP76G1, MUS81, ATL6, HPT1,
AT1G66220, AT5G15640, AT3G09160, AT1G52680, SYTA, AT5G17730, GLP9, AT4G22400, AT1G64430, AT4G15720, RTFL14, AT4G26375, EXO70G1, AT1G73940, CNGC14, XGD1, SAG24, MAKR4, AT1G11170, VIP3, AT4G39300, LECRKA4.1, CHR11, AT3G26860, AT1G21680,
AT3G59750, AT4G26550, AT2G45990, AT5G58784, AT4G40065, AT1G26250, AT3G04760, AT5G04760, AT2G37050, AT4G33080, EBF2, AT4G24050, AT2G27505, GSTT3, AT4G09462, AT5G06030, AT5G15805, AT2G04910, AT1G15970, AT2G24617, CEP3, AT4G19500, AT5G09445, AT5G17830, AT5G44910,
AT3G61770, AT1G63580, AT4G13580, AT5G26130, FKF1, AT3G27540, AT5G53010, DEAR2, AT1G54420, AT4G16190, AT3G62570, AT2G04860, ESC, AT5G56960, PHT1;1, AT5G01440, AT5G38350, AT1G30540, AT3G26782, AT4G39020, AT2G42150, WPP1, AT5G52530, RBL, AT4G38310,
AT4G25150, CNX2, AT5G40270, AT1G32710, AT1G70782, AT2G36550, AT2G30430, AT1G27090, PCR1, HA5, AT5G42350, AT5G67411, AT1G15620, IKU1, AT4G28150, FLA17, AT2G29000, LFY, CHR24, AT1G66800, AT1G76954, AT4G26400, CRF10, HEMD, AT3G62450,
ATL15, ABCG39, AT1G01320, AT2G44010, AL6, AT1G72840, AT4G18975, AT3G50590, AT2G25990, AT1G61795, DiT2.2, ACA10, AT4G14240, AT4G20820, AT1G15890, HVA22A, AT4G00124, AT5G46710, RALFL10, GSTF2, ACAT2, AT1G75960, LDL1, CYP86A7, AT3G29000,
AT5G54460, AT2G02750, TPR7, NCED6, AT2G33850, Cand1, CYP76C2, TPR3, AT5G23870, AT5G54420, AT3G01260, AT5G61997, SUV2, MIR395f, AT3G57850, AT5G66070, AT1G45165, AT4G14103, emb1688, AT3G62010, MYB21, RD21A, AT5G65580, ABCB3, BGLU27,
AT4G35840, NRT2.7, RANBP1, CLE14, CYP71B14, MPK18, AT4G13965, AT3G47080, AT3G08570, MEF18, RBCS3B, NF-YC6, AT2G25920, AT3G24513, AT3G03826, HDA15, OFP7, AT4G26485, AT4G36988, AVP1, AT5G38460, MAP65-5, AT3G24542, AT3G49560, AT2G19240,
AT3G26100, CPSF160, AT1G17360, VAMP726, AT1G66760, ACT1, AT3G28680, AT2G36792, AT5G02460, SPT1, RPH1, AT2G28020, AT3G11740, AT1G16270, AT1G63840, AT3G50570, AT4G17270, AT5G11840, GBF1, AT4G15770, AT3G15810, FUR1, OPR3, MYB111, SRO2,
DREB26, AT1G34770, AT2G42920, AT1G32140, SAMC2, EHB1, GATA11, GLY3, AT3G13594, AT4G10290, AT5G63250, PERK8, AT5G59100, AT3G43940, HMT3, RTFL2, NAC089, AT5G67340, CYCA3;1, AT3G11860, AT2G31140, NUDT8, TRM8, PDE331, AT5G53840,
SP1L1, AT1G47980, AT5G67488, AT3G27328, AT5G47930, AT5G03360, AT5G03640, UGP2, TSB1, AT4G21895, MRU1, AT5G41490, AT5G03930, AT1G80570, NST1, AT3G28250, AT5G14360, ATSAC1, AT5G61040, AT2G15860, AT5G62300, DEG4, CRR7, AT1G55210, AT1G64820,
CYP71B5, AT1G33870, SDG11, AT1G19740, CYP89A2, AT5G16860, AT5G26290, AT1G55170, AT1G56620, OZF2, PKR2, ACC1, AT3G56085, DEG1, AT3G49340, AT5G46040, AT3G04550, ATUBC2-1, MPL1, WIP3, AT5G18990, AT4G19740, NF-YA5, AT5G35480, AT1G71370,
LpxB, AT3G16712, LAC5, AT2G21690, TKI1, UKL2, AT5G23360, AT4G36460, AT2G18670, AT3G10310, CCL, AHL19, AT5G57200, FER, AT1G27820, PP2-A7, AT5G61830, SCPL9, AT3G58877, AT5G03500, AT3G07030, AT5G46650, BAM4, AT4G28240, AT3G54210,
PCS2, AT1G54460, AT2G27430, AT4G32240, AT5G41630, BGAL7, NEK3, AT1G64355, AT1G62045, GLYI8, OTP87, AT1G31040, AT4G25170, AT3G55550, AT3G16270, PTF1, AT5G66558, GUN5, LCR62, AT1G08530, AT4G13070, PRK, AT3G04485, AT3G09470, TBL39
